# negative regulation of oxidative stress-induced intrinsic apoptotic signaling pathway

Organism: Drosophila melanogaster
Source: Gene Ontology annotations
Aspect: biological process
Evidence codes: IBA biological aspect of ancestor

Any process that stops, prevents or reduces the frequency, rate or extent of an oxidative stress-induced intrinsic apoptotic signaling pathway.

Genes annotated directly (2):
- CG15547 (uncharacterized protein): involved in, IBA
- nmdyn-D6 (nmdyn-D6): involved in, IBA

Identifier: GO:1902176
Synonyms: down regulation of intrinsic apoptotic signaling pathway in response to oxidative stress; down-regulation of intrinsic apoptotic signaling pathway in response to oxidative stress; downregulation of intrinsic apoptotic signaling pathway in response to oxidative stress; negative regulation of intrinsic apoptotic signaling pathway in response to oxidative stress
Parent terms: is a regulation of oxidative stress-induced intrinsic apoptotic signaling pathway; is a negative regulation of intrinsic apoptotic signaling pathway
Regulates: negatively regulates intrinsic apoptotic signaling pathway in response to oxidative stress
